PMC4582729-12907 2015 17 MOESM1 ESM.docx-3-AKT2 AKT2
Homo sapiens, Enrichr library Rummagene kinases

Study: PMC4582729
Set type: gene sets mined from supplementary tables of open-access papers
Resource: https://rummagene.com/

Genes (11):
- LIG4 (DNA ligase 4)
- PIK3R5 (phosphoinositide-3-kinase regulatory subunit 5)
- WNT5B (Wnt family member 5B)
- WNT16 (Wnt family member 16)
- MAPT (microtubule associated protein tau)
- DNTT (DNA nucleotidylexotransferase)
- PORCN (porcupine O-acyltransferase)
- PLA2G2D (phospholipase A2 group IID)
- CACNB2 (calcium voltage-gated channel auxiliary subunit beta 2)
- WNT3 (Wnt family member 3)
- CACNG1 (calcium voltage-gated channel auxiliary subunit gamma 1)
